# myxoid leiomyosarcoma

Organism: Homo sapiens
Source: Harmonizome dataset DISEASES Text-mining Gene-Disease Association Evidence Scores
Set type: disease
Association: gene-disease associations from automated text-mining of biomedical literature
Measurement: association by text-mining

Genes (15):
- CALD1 (caldesmon 1)
- MKI67 (marker of proliferation Ki-67)
- MLANA (melan-A)
- ESR1 (estrogen receptor 1)
- TP53 (tumor protein p53)
- ESR2 (estrogen receptor 2)
- CD34 (CD34 molecule)
- GFAP (glial fibrillary acidic protein)
- ALK (ALK receptor tyrosine kinase)
- LYZ (lysozyme)
- HBA1 (hemoglobin subunit alpha 1)
- F8 (coagulation factor VIII)
- HBA2 (hemoglobin subunit alpha 2)
- AR (androgen receptor)
- PGR (progesterone receptor)
